Organism: Escherichia coli K-12 MG1655
Source: iModulonDB, dataset modulome
Method: independent component analysis of an RNA expression compendium
Expression variance explained: 0.46%

Member genes:
- fdnG (b1474): formate dehydrogenase N subunit alpha [Energy production and conversion]
- nikA (b3476): Ni(2(+)) ABC transporter periplasmic binding protein [Amino acid transport and metabolism]
- nikB (b3477): Ni(2(+)) ABC transporter membrane subunit NikB [Inorganic ion transport and metabolism]
- nikC (b3478): Ni(2(+)) ABC transporter membrane subunit NikC [Inorganic ion transport and metabolism]
- nikD (b3479): Ni(2(+)) ABC transporter ATP binding subunit NikD [Inorganic ion transport and metabolism]
- nikE (b3480): Ni(2(+)) ABC transporter ATP binding subunit NikE [Inorganic ion transport and metabolism]

iModulon: Nickel iModulon
Regulator: RpoN+NarL+NikR+Fnr
Function: Nickel sensing and uptake
Category: Metal Homeostasis
Overlap with the known regulon: precision 83%, recall 83%
